abnormal gastrulation movements
Mus musculus, Mouse Genome Informatics, Mammalian Phenotype annotations of single-gene genotypes

failure of embryonic cells to migrate, or migrate to the appropriate target during the development and invagination of the primary germ layers

Identifier: MP:0002174
Parent terms: is a abnormal gastrulation

Genes whose perturbation gives this phenotype (8):
- Drap1 (DR1 associated protein 1): Drap1<tm1Mms>/Drap1<tm1Mms> PMID:12471260
- Fgfr1 (fibroblast growth factor receptor 1): Fgfr1<tm1Jrt>/Fgfr1<tm1Jrt> PMID:8001822; Fgfr1<tm5.2Sor>/Fgfr1<tm5.2Sor> PMID:16421190
- Lhx1 (LIM homeobox protein 1): Lhx1<tm1Bhr>/Lhx1<tm1Bhr> PMID:7700351
- Nodal (nodal growth differentiation factor): Nodal<tm1Rob>/Nodal<tm2Rob> PMID:12091315
- Nr4a3 (nuclear receptor subfamily 4, group A, member 3): Nr4a3<tm1Wnt>/Nr4a3<tm1Wnt> PMID:13129926
- Nsd1 (nuclear receptor-binding SET-domain protein 1): Nsd1<tm1.1Pcn>/Nsd1<tm1.1Pcn> PMID:12805229
- Supt20 (SPT20 SAGA complex component): Supt20<drey>/Supt20<drey> PMID:16751104
- Tln1 (talin 1): Tln1<tm1Crit>/Tln1<tm1Crit> PMID:11084655
